Organism: Homo sapiens
Source: GenCC gene-disease validity submissions

Genes (1):
- TPP2 (tripeptidyl peptidase 2): supportive (autosomal recessive, Orphanet) PMID:25414442

Disease: autoimmune hemolytic anemia-autoimmune thrombocytopenia-primary immunodeficiency syndrome
Identifier: MONDO:0018636
